Disease: premature ovarian failure 23
Species: Homo sapiens
Database: GenCC gene-disease validity submissions
Identifier: MONDO:0958035

Genes (1):
- MEIOB (meiosis specific with OB-fold): strong (autosomal recessive, PanelApp Australia) PMID:24068956 PMID:28206990
